Transcription factor: ZIM3 (zinc finger imprinted 3)
Species: Homo sapiens
Database: ChEA3 tissue library, all tissues
Content: genes co-expressed with the factor in samples of this tissue

Co-expressed genes (300):
DELEC1 RP11-290L7.5 TPRX1 SYT10 PRAMEF19 DUXA KLF3P1 ZSCAN5B PRAMEF27 KLF17 RP11-134E15.2 PRAMEF15 PRAMEF6 RPL7P4 ZSCAN4 PRAMEF18 ATP1A4 PRAMEF17 RP11-88I21.1 KHDC1P1 RPSAP73 RAD51D CTB-25J19.1 HNRNPCL2 ZNF679
WDR87 CA5A ZNF280A ZNF735 RP11-554D14.4 TCF23 VWA5B1 NUAK2 TSLIG3C PRAMEF20 PRAMEF25 BIK AC074019.2 CNKSR3 PRAMEF4 LEUTX PRAMEF9 CRX STRC CYP3A43 PRAMEF11 ZNF723 TSPAN31 RDH13 TYW5
BRDT RP11-631M6.2 RPL7P9 ATP5MGL ZBTB8A OPA3 TBXA2R ZBTB8B ZNF716 AC009967.3 PRAMEF5 HNRNPCL3 CMB9-22P13.1 SNRNP35 HNRNPCL1 HSPE1P10 AP4S1 CCDC28A-AS1 PRAMEF14 CTD-2521M24.4 GNRHR2 NPHP3 MBD3L3 HCAR1 DAND5
DOCK8-AS1 KB-1090H4.2 RP11-307A17.2 SAG FAM221A RP11-51O6.1 TRIM73 HES5 FAM151A OTUD6A ZNF793 ZNF713 RP11-15G8.1 MBD3L2 ZSCAN5A KB-1980E6.2 BCAS4 PRAMEF22 OR7D2 UBXN2A USHBP1 FOXR1 TMEM105 C2orf92 RBMY2FP
MGC2752 KCNG4 MPV17L AAMDC ARGFX TSPAN10 TRIM60 AKR1B10P2 CATSPERG KHDC1L PKD1L2 HINFP NPFFR1 ETF1P2 GTF2IRD2 YWHAQP5 TERB1 CTC-425K20.1 RP11-286N22.8 NOL9 GEMIN6 MORN3 ZNF527 CFAP97D1 MAB21L3
MPLKIP CCNB3P1 ZNF556 AL353898.1 LDHBP1 RP11-586D19.1 ZNF589 RP11-395M19.1 GSTZ1 P2RX5-TAX1BP3 TMEM266 C5AR2 CRPPA CTB-50L17.14 ZNF785 RPS15AP40 RP11-566K19.12 AC110926.4 ZNF665 THEM4 CNR2 MTCP1 GPALPP1 RP11-2I17.1 GABPB2
RP11-339B9.1 AC010886.2 LHFPL5 PDE4C CABP4 ODAPH ZNF90P3 CTD-3107M8.2 SPATA21 AP006285.1 AP006285.2 FUT2 RNFT2 MTND5P11 AC010287.1 RP5-859M6.1 RP11-77H9.1 HERC2P5 XKR9 IZUMO2 FOXL2NB TCTN2 OR1X1P TAF1L CTC-281F24.3
NANOGNB CH17-60O17.11 IGHVII-44-2D CEACAM22P RTP1 RPS6KA5 RPS3AP34 RP11-347C12.3 EFCAB11 CMC2 TMEM213 RPL30P5 C9orf85 POLR3K RP5-961K14.2 HERC2P8 KRT42P C2orf81 RP11-1016B18.1 RPP14 MTFMT HDIP1 RILPL1 NMNAT1 RP11-257K9.8
SLC25A16 POLN NCMAP LRMDA HMGB1P8 MCF2L2 C4orf36 DIO3 ADGRD2 CCDC27 OPRD1 SLC27A5 RP11-229P13.2 AL645728.1 CTB-167G5.6 TCEANC2 TRIM72 AP000568.2 AC012454.4 ZNF674 BNIP3P37 LIAS PKIG TRIM53BP ZNF26
CTB-159G17.3 ZKSCAN3 ZNF383 RP11-9D8.1 KCNA7 RP11-617J18.1 RP5-1000K24.2 PTMAP5 C6orf141 CCDC38 ZNF99 L2HGDH C15orf40 AC156455.2 EIF3KP3 PCDHB1 MAP1LC3BP1 DPRX CHAF1B ZNF567 TSLIG1 RP3-499B10.3 GRK4 CICP27 RPL37P1
ZNF726 AP003068.18 SLC26A8 OLA1P3 ZNF684 IFT22 AC111200.2 EGFL8 HES4 SLC36A2 TAF8 AC104634.3 POLR1G SLC35E3 RP11-30K9.1 FAM227A KLC3 MTND4P30 PEX26 METTL2B PGBD4 DHODH ACBD7 BNIP3P28 AC012065.5
ZSWIM7 ASB18 ZNF320 RP11-44F14.1 LYPD4 FBXO27 ZNF382 THUMPD2 RP11-730A19.5 SLC9A4 RP11-983G14.3 LRRC36 STEEP1 PLA2G2C KCTD19 C1orf167 ZNG1F LA16C-431H6.6 ZNF891 ZYG11A ZNF70 ZMAT5 PDCD6IPP2 PDE6A ABCB9
